Organism: Mus musculus (genes given as human orthologs)
Source: Harmonizome dataset MPO Gene-Phenotype Associations
Set type: phenotype
Association: gene-phenotype associations from phenotyping studies of knockout mice
Measurement: association by various assays depending on phenotype

Genes (13):
AQP9 BSCL2 CAV1 FABP2 GLG1 GNAS MRAP2 MYO7A PDE3B PRPSAP2 SNAP47 SYT1 VAMP7

Gene set: increased circulating glycerol level
elevated blood level of trihydroxy sugar alcohols that are precursors for synthesis of triacylglycerols, and of phospholipids and cellular glucose in the liver and adipose tissue; fat catabolism results in the release of glycerol and fatty acids into the bloodstream to be used as an energy source (Mammalian Phenotype Ontology, MP_0003443)
Link: http://www.informatics.jax.org/searches/Phat.cgi?id=MP:0003443
